clathrin coat of trans-Golgi network vesicle
Xenopus laevis, Gene Ontology annotations

A clathrin coat found on a vesicle of the trans-Golgi network.

Identifier: GO:0030130
Synonyms: clathrin coat of TGN vesicle
Parent terms: is a clathrin vesicle coat; part of Golgi apparatus; part of trans-Golgi network transport vesicle membrane
Child terms with annotated genes: AP-1 adaptor complex (9)
Aspect: cellular component
Evidence codes: IEA electronic annotation

Genes annotated directly: part of, IEA (8):
- clta.L (clathrin light chain A L homeolog)
- clta.S (clathrin light chain A S homeolog)
- cltb.L (clathrin, light chain B L homeolog)
- cltb.S (clathrin, light chain B S homeolog)
- cltc.L (clathrin, heavy chain (Hc) L homeolog)
- cltc.S (clathrin, heavy chain (Hc) S homeolog)
- cltcl1.L (clathrin heavy chain like 1 L homeolog)
- cltcl1.S (clathrin heavy chain like 1 S homeolog)

Further genes annotated to more specific terms (9):
ap1s3.S, ap1g1.L, ap1s2.S, ap1g2.S, ap1g2.L, ap1s3.L, ap1s1.S, ap1s1.L, ap1s2.L
